Organism: Dictyostelium discoideum
Source: Gene Ontology annotations
Aspect: biological process
Evidence codes: IBA biological aspect of ancestor; IEA electronic annotation; ISS sequence or structural similarity

Genes annotated directly (6):
- DDB_G0282611 (phosphopantothenatecysteine ligase): acts upstream of or within, ISS | involved in, IBA; IEA
- DDB_G0290401 (pantothenate kinase): involved in, IEA; IBA
- ppcdc (phosphopantothenoylcysteine decarboxylase): acts upstream of or within, ISS | involved in, IBA; IEA
- DDB_G0288465 (hypothetical protein): acts upstream of or within, ISS | involved in, IBA
- DDB_G0285525 (dephospho-CoA kinase): acts upstream of or within, ISS | involved in, IEA; IBA
- DDB_G0289551 (hypothetical protein): involved in, IBA

GO term: coenzyme A biosynthetic process
The chemical reactions and pathways resulting in the formation of coenzyme A, 3'-phosphoadenosine-(5')diphospho(4')pantatheine, an acyl carrier in many acylation and acyl-transfer reactions in which the intermediate is a thiol ester.
Identifier: GO:0015937
Synonyms: CoA biosynthesis; coenzyme A anabolism; coenzyme A biosynthesis; coenzyme A formation; coenzyme A synthesis
Parent terms: is a coenzyme A metabolic process; is a sulfur compound biosynthetic process; is a purine-containing compound biosynthetic process; is a nucleoside phosphate biosynthetic process
